Organism: Homo sapiens
Source: Probes & Drugs

Targets (9):
- F11 (coagulation factor XI): biochemical pActivity 8.55
- PLAU (plasminogen activator, urokinase): biochemical pActivity 6.87
- PLG (plasminogen): biochemical pActivity 6.37
- PRSS1 (serine protease 1): inhibitor; covalent; biochemical pActivity 8.35
- PRSS2 (serine protease 2): biochemical pActivity 7.3
- PRSS3 (serine protease 3): biochemical pActivity 7.3
- TPSAB1 (tryptase alpha/beta 1): biochemical pActivity 8.4
- TPSD1 (tryptase delta 1): biochemical pActivity 8.4
- TPSG1 (tryptase gamma 1): biochemical pActivity 8.4

Compound: BMS-262084
